# phosphatidylinositol 3-kinase regulator activity (GO:0035014)

Organism: Homo sapiens
Source: miEAA, GO Annotations indirect mature

microRNAs (121):
- hsa-let-7a-5p
- hsa-miR-103a-3p
- hsa-miR-107
- hsa-miR-1202
- hsa-miR-1253
- hsa-miR-126-3p
- hsa-miR-1268a
- hsa-miR-1268b
- hsa-miR-1277-5p
- hsa-miR-128-3p
- hsa-miR-1285-3p
- hsa-miR-1343-3p
- hsa-miR-143-3p
- hsa-miR-155-5p
- hsa-miR-15a-5p
- hsa-miR-15b-5p
- hsa-miR-16-5p
- hsa-miR-1909-3p
- hsa-miR-190a-3p
- hsa-miR-1915-3p
- hsa-miR-195-5p
- hsa-miR-21-5p
- hsa-miR-214-3p
- hsa-miR-218-1-3p
- hsa-miR-221-3p
- hsa-miR-23a-3p
- hsa-miR-23b-3p
- hsa-miR-25-3p
- hsa-miR-26b-5p
- hsa-miR-299-3p
- hsa-miR-29a-3p
- hsa-miR-29b-3p
- hsa-miR-302a-5p
- hsa-miR-3155a
- hsa-miR-3155b
- hsa-miR-3187-3p
- hsa-miR-3187-5p
- hsa-miR-32-5p
- hsa-miR-329-3p
- hsa-miR-3619-5p
- hsa-miR-362-3p
- hsa-miR-363-3p
- hsa-miR-3649
- hsa-miR-3658
- hsa-miR-3663-5p
- hsa-miR-367-3p
- hsa-miR-3714
- hsa-miR-376a-3p
- hsa-miR-378a-5p
- hsa-miR-3923
- hsa-miR-3924
- hsa-miR-3941
- hsa-miR-3972
- hsa-miR-424-5p
- hsa-miR-4265
- hsa-miR-4296
- hsa-miR-4317
- hsa-miR-4322
- hsa-miR-4435
- hsa-miR-448
- hsa-miR-4524a-5p
- hsa-miR-4524b-5p
- hsa-miR-455-5p
- hsa-miR-4643
- hsa-miR-4648
- hsa-miR-466
- hsa-miR-4685-5p
- hsa-miR-4701-5p
- hsa-miR-4755-3p
- hsa-miR-4781-3p
- hsa-miR-4789-3p
- hsa-miR-4789-5p
- hsa-miR-4793-5p
- hsa-miR-484
- hsa-miR-486-5p
- hsa-miR-487a-3p
- hsa-miR-497-5p
- hsa-miR-5006-5p
- hsa-miR-5007-5p
- hsa-miR-500b-3p
- hsa-miR-5011-5p
- hsa-miR-503-5p
- hsa-miR-513c-5p
- hsa-miR-514b-5p
- hsa-miR-5189-5p
- hsa-miR-518a-5p
- hsa-miR-527
- hsa-miR-542-3p
- hsa-miR-548aw
- hsa-miR-548s
- hsa-miR-554
- hsa-miR-5580-3p
- hsa-miR-588
- hsa-miR-603
- hsa-miR-605-3p
- hsa-miR-612
- hsa-miR-6131
- hsa-miR-646
- hsa-miR-6510-5p
- hsa-miR-6721-5p
- hsa-miR-6722-3p
- hsa-miR-6742-3p
- hsa-miR-6764-5p
- hsa-miR-6770-5p
- hsa-miR-6783-3p
- hsa-miR-6815-3p
- hsa-miR-6837-5p
- hsa-miR-6838-5p
- hsa-miR-6843-3p
- hsa-miR-6848-3p
- hsa-miR-6852-5p
- hsa-miR-6853-5p
- hsa-miR-6860
- hsa-miR-711
- hsa-miR-761
- hsa-miR-7856-5p
- hsa-miR-8485
- hsa-miR-924
- hsa-miR-92a-3p
- hsa-miR-92b-3p
- hsa-miR-939-3p
